# pre-mRNA 3'-splice site binding

Organism: Canis lupus familiaris
Source: Gene Ontology annotations
Aspect: molecular function
Evidence codes: IBA biological aspect of ancestor; IEA electronic annotation

Binding to a pre-mRNA 3' splice site sequence.

Genes annotated directly (2):
- SLU7 (SLU7 homolog, splicing factor): enables, IEA; IBA
- U2AF2 (U2 small nuclear RNA auxiliary factor 2): enables, IBA; IEA

Genes annotated directly: enables, IBA (4):
A0A8I3PG39, U2AF1, U2AF1L4, ZRSR2

Identifier: GO:0030628
Synonyms: pre-mRNA 3' splice site binding
Parent terms: is a pre-mRNA binding
